Organism: Homo sapiens
Source: Probes & Drugs

Targets (31):
- CACNA1A (calcium voltage-gated channel subunit alpha1 A): biochemical pActivity 6.1
- CACNA1B (calcium voltage-gated channel subunit alpha1 B): biochemical pActivity 6.1
- CACNA1C (calcium voltage-gated channel subunit alpha1 C): biochemical pActivity 6.1
- CACNA1D (calcium voltage-gated channel subunit alpha1 D): biochemical pActivity 6.1
- CACNA1E (calcium voltage-gated channel subunit alpha1 E): biochemical pActivity 6.1
- CACNA1F (calcium voltage-gated channel subunit alpha1 F): biochemical pActivity 6.1
- CACNA1G (calcium voltage-gated channel subunit alpha1 G): biochemical pActivity 6.1
- CACNA1H (calcium voltage-gated channel subunit alpha1 H): biochemical pActivity 6.1
- CACNA1I (calcium voltage-gated channel subunit alpha1 I): biochemical pActivity 6.1
- CACNA1S (calcium voltage-gated channel subunit alpha1 S): biochemical pActivity 6.1
- CACNA2D1 (calcium voltage-gated channel auxiliary subunit alpha2delta 1): biochemical pActivity 6.1
- CACNA2D2 (calcium voltage-gated channel auxiliary subunit alpha2delta 2): biochemical pActivity 6.1
- CACNA2D3 (calcium voltage-gated channel auxiliary subunit alpha2delta 3): biochemical pActivity 6.1
- CACNA2D4 (calcium voltage-gated channel auxiliary subunit alpha2delta 4): biochemical pActivity 6.1
- CACNB1 (calcium voltage-gated channel auxiliary subunit beta 1): biochemical pActivity 6.1
- CACNB2 (calcium voltage-gated channel auxiliary subunit beta 2): biochemical pActivity 6.1
- CACNB3 (calcium voltage-gated channel auxiliary subunit beta 3): biochemical pActivity 6.1
- CACNB4 (calcium voltage-gated channel auxiliary subunit beta 4): biochemical pActivity 6.1
- CACNG1 (calcium voltage-gated channel auxiliary subunit gamma 1): biochemical pActivity 6.1
- CACNG2 (calcium voltage-gated channel auxiliary subunit gamma 2): biochemical pActivity 6.1
- CACNG3 (calcium voltage-gated channel auxiliary subunit gamma 3): biochemical pActivity 6.1
- CACNG4 (calcium voltage-gated channel auxiliary subunit gamma 4): biochemical pActivity 6.1
- CACNG5 (calcium voltage-gated channel auxiliary subunit gamma 5): biochemical pActivity 6.1
- CACNG6 (calcium voltage-gated channel auxiliary subunit gamma 6): biochemical pActivity 6.1
- CACNG7 (calcium voltage-gated channel auxiliary subunit gamma 7): biochemical pActivity 6.1
- CACNG8 (calcium voltage-gated channel auxiliary subunit gamma 8): biochemical pActivity 6.1
- CYP2C9 (cytochrome P450 family 2 subfamily C member 9): biochemical pActivity 5.82
- CYP2D6 (cytochrome P450 family 2 subfamily D member 6 (gene/pseudogene)): biochemical pActivity 5.7
- CYP3A4 (cytochrome P450 family 3 subfamily A member 4): biochemical pActivity 4.89
- DGAT2 (diacylglycerol O-acyltransferase 2): cellular pActivity 8.7
- KCNH2 (potassium voltage-gated channel subfamily H member 2): biochemical pActivity 5.63

Compound: PD084817
